Organism: Rattus norvegicus
Source: Gene Ontology annotations
Aspect: molecular function
Evidence codes: IEA electronic annotation; ISO sequence orthology

Genes annotated directly (1):
- Kat2a (lysine acetyltransferase 2A): enables, IEA; ISO

GO term: histone H1-4K34 acetyltransferase activity
Catalysis of the reaction: acetyl-CoA + histone H1-4 L-lysine (position 34) = CoA + histone H1-4 N6-acetyl-L-lysine (position 34).
Identifier: GO:0140187
Parent terms: is a histone H1 acetyltransferase activity
